Organism: Candida dubliniensis CD36
Source: Gene Ontology annotations
Aspect: biological process
Evidence codes: IEA electronic annotation

Genes annotated directly (1):
- HDA1 (histone deacetylase): acts upstream of or within, IEA

GO term: silent mating-type cassette heterochromatin formation
Repression of transcription at silent mating-type loci by alteration of the structure of chromatin.
Identifier: GO:0030466
Synonyms: chromatin silencing at silent mating-type cassette; heterochromatic silencing at silent mating-type cassette; silent mating type cassette region heterochromatin formation; silent mating-type cassette chromatin silencing; silent mating-type cassette heterochromatin assembly; silent-mating type cassette region heterochromatin formation
Parent terms: is a constitutive heterochromatin formation
